# mir-544

Organism: Homo sapiens
Source: miEAA, miRBase Family precursor

microRNAs (2):
- hsa-mir-544a
- hsa-mir-544b
